microRNA set: optic vesicle morphogenesis (GO:0003404)
Species: Homo sapiens
Database: miEAA, GO Annotations indirect mature

microRNAs (116):
hsa-miR-103a-3p, hsa-miR-10a-3p, hsa-miR-1275, hsa-miR-1296-3p, hsa-miR-1321, hsa-miR-15a-5p, hsa-miR-15b-5p, hsa-miR-16-5p, hsa-miR-187-5p, hsa-miR-193a-5p, hsa-miR-195-5p, hsa-miR-214-3p, hsa-miR-221-3p, hsa-miR-222-3p, hsa-miR-2276-5p, hsa-miR-296-3p, hsa-miR-302b-5p, hsa-miR-302c-5p, hsa-miR-302d-5p, hsa-miR-3143, hsa-miR-3162-3p, hsa-miR-3202, hsa-miR-320a-3p, hsa-miR-338-5p, hsa-miR-339-5p,
hsa-miR-3529-3p, hsa-miR-3619-5p, hsa-miR-3679-3p, hsa-miR-3925-3p, hsa-miR-3960, hsa-miR-424-5p, hsa-miR-4271, hsa-miR-4287, hsa-miR-433-3p, hsa-miR-4428, hsa-miR-4433a-3p, hsa-miR-4433b-3p, hsa-miR-4436b-3p, hsa-miR-4446-5p, hsa-miR-4447, hsa-miR-4467, hsa-miR-4469, hsa-miR-4472, hsa-miR-4476, hsa-miR-4481, hsa-miR-4510, hsa-miR-4524a-5p, hsa-miR-4524b-5p, hsa-miR-4525, hsa-miR-4533,
hsa-miR-4632-5p, hsa-miR-4665-5p, hsa-miR-4685-3p, hsa-miR-4713-5p, hsa-miR-4723-5p, hsa-miR-4725-3p, hsa-miR-4739, hsa-miR-4745-5p, hsa-miR-4747-5p, hsa-miR-4756-5p, hsa-miR-4760-3p, hsa-miR-4779, hsa-miR-495-3p, hsa-miR-497-5p, hsa-miR-5010-5p, hsa-miR-503-5p, hsa-miR-5196-5p, hsa-miR-548v, hsa-miR-552-5p, hsa-miR-5584-3p, hsa-miR-5688, hsa-miR-5698, hsa-miR-6127, hsa-miR-6129, hsa-miR-6130,
hsa-miR-6133, hsa-miR-6165, hsa-miR-625-5p, hsa-miR-628-5p, hsa-miR-629-3p, hsa-miR-642a-5p, hsa-miR-646, hsa-miR-664b-5p, hsa-miR-665, hsa-miR-6735-5p, hsa-miR-6748-3p, hsa-miR-6758-5p, hsa-miR-6780b-5p, hsa-miR-6783-5p, hsa-miR-6814-5p, hsa-miR-6820-5p, hsa-miR-6825-5p, hsa-miR-6838-5p, hsa-miR-6867-3p, hsa-miR-6870-5p, hsa-miR-6873-5p, hsa-miR-6876-5p, hsa-miR-6879-5p, hsa-miR-6892-3p, hsa-miR-7-1-3p,
hsa-miR-7-2-3p, hsa-miR-7106-5p, hsa-miR-711, hsa-miR-7111-5p, hsa-miR-7113-3p, hsa-miR-7154-5p, hsa-miR-761, hsa-miR-765, hsa-miR-766-3p, hsa-miR-7843-5p, hsa-miR-8060, hsa-miR-8072, hsa-miR-8075, hsa-miR-873-5p, hsa-miR-885-3p, hsa-miR-98-5p
